photoreceptor R4 precursor cell
Drosophila melanogaster, FlyBase phenotype annotations (phenotypic class, or the anatomical structure affected)

Immature neuron of the eye disc that will develop into a photoreceptor cell R4 of the adult eye. It forms during the first mitotic wave and is part of the ommatidial precursor cluster from the early stage.

Identifier: FBbt:00048006
Parent terms: is a eye photoreceptor precursor cell

Genes whose perturbation gives this phenotype (1):
- mbt (mushroom bodies tiny): mbt<P1> (somatic clone, wandering third instar larval stage) PMID:30885947; mbt<P1> (wandering third instar larval stage) PMID:30885947
